Organism: Homo sapiens
Source: Probes & Drugs

Targets (12):
- ALDH1A1 (aldehyde dehydrogenase 1 family member A1): biochemical pActivity 4.55
- CYP1A2 (cytochrome P450 family 1 subfamily A member 2): biochemical pActivity 5.9
- CYP2C19 (cytochrome P450 family 2 subfamily C member 19): biochemical pActivity 5.1
- CYP2C9 (cytochrome P450 family 2 subfamily C member 9): biochemical pActivity 4.8
- CYP2D6 (cytochrome P450 family 2 subfamily D member 6 (gene/pseudogene)): biochemical pActivity 4.6
- CYP3A4 (cytochrome P450 family 3 subfamily A member 4): biochemical pActivity 4.9
- HPGD (15-hydroxyprostaglandin dehydrogenase): biochemical pActivity 4.45
- HSD17B10 (hydroxysteroid 17-beta dehydrogenase 10): biochemical pActivity 4.5
- IMPA1 (inositol monophosphatase 1): biochemical pActivity 4.5
- KDM4E (lysine demethylase 4E): biochemical pActivity 4.5
- MTNR1A (melatonin receptor 1A): biochemical pActivity 10.24
- MTNR1B (melatonin receptor 1B): biochemical pActivity 10.24

Compound: UCM 608
